Organism: Homo sapiens
Source: ChEA3 tissue library, muscle
Content: genes co-expressed with the factor in samples of this tissue

Co-expressed genes (300):
RP11-281O15.7, GAPDHP65, RP13-104F24.3, ABCC11, HMGB1P3, RP11-927P21.5, HSPB9, AC139143.2, RP11-438L7.3, RPSAP6, RP4-764D2.1, FTH1P7, RP11-744H18.1, RP11-467H10.1, SKP1P1, PSMD4P1, AC010412.1, AC022405.1, SEC14L1P1, FTH1P8, HNRNPLP2, EIF3EP1, TPT1P5, ST13P13, TPM3P6,
ACTG1P21, ATP5F1AP2, RP11-280O24.3, RP11-379K17.5, TPT1P4, RP11-33O4.2, TPT1P14, CCT8P1, RP11-295P9.2, HSPD1P16, GAPDHP76, IPO8P1, NPM1P27, TNPO1P2, UBE3AP2, NPM1P25, HMGB1P11, HSPA8P14, RP11-326A19.5, RP11-577H5.1, VWFP1, RPSAP47, TBX6, HMGB1P31, YWHAEP5,
SLC25A3P2, SDR16C6P, BTF3P12, GAPDHP70, TPT1P10, GTF2IP5, HADHAP1, HSP90AB4P, RP11-439L8.2, TFF2, HNRNPKP1, TPI1P1, ATP5F1AP3, HERC2P10, AC017035.2, HNRNPA1P53, CH17-12M21.1, INSL3, RP11-228M15.1, NPM1P37, GAPDHP25, RP11-133N21.7, RPL5P23, AP000687.1, YBX1P10,
EEF1B2P4, RPL7AP60, TNPO1P1, GAPDHP73, MKRN9P, RP11-278C7.1, NOTO, CTC-543D15.1, GAPDHP74, HSPA9P1, EEF1GP3, PARP1P1, CH17-260O16.1, PADI1, ST13P5, HSP90B2P, RPL5P30, TPT1P12, DBIL5P2, RP11-643G16.4, GOT2P3, RP11-297L17.6, RPSAP21, GOT2P2, RP11-64K7.1,
AC064850.4, SUCLA2P1, GTF2IRD2P1, RPS4XP1, HSPA8P4, RP11-328C8.2, EIF4BP5, RPL10AP1, HNRNPA1P50, OR4F13P, GRAMD4P7, GAPDHP61, EIF4A2P3, RP11-346M5.1, BMS1P10, RPL24P7, SERBP1P5, ALDOAP1, AC027612.3, ACTG1P14, EEF1A1P30, RPL5P24, TPI1P3, EEF1B2P3, HNRNPA1P16,
CYP21A2, AC000089.3, RPL7AP30, RP11-516A11.1, EEF1B2P1, RPSAP14, AC004985.12, CTD-2270N23.1, ALDOAP2, RPS4XP14, NPIPA3, RPL23AP48, BMS1P15, UBBP2, BNIP3P37, EEF1B2P7, SPATA31A7, ACTG1P12, RPL6P29, RP11-259P15.3, ATP1B1P1, HNRNPA1P14, RP5-875O13.6, BMS1P8, RPL4P5,
HNRNPA1P35, AC026248.1, RPL9P31, RPL7P52, RP11-1348G14.1, RPL5P29, RPL23AP18, ST13P15, RP11-75L1.2, RPL4P6, NDUFA9P1, RPL10L, HSPA8P1, CFHR3, HMGB1P14, AC105339.1, PEAK3, RP11-507E23.1, RPL5P4, GAPDHP72, RP4-682C21.2, NPIPA5, RPS7P11, HSPD1P1, RP11-553P9.1,
NBPF2P, RPL19P20, RP11-216N14.7, FTH1P16, RPL7P11, RP11-364B6.2, CTA-351J1.1, RPL10AP6, RP11-144C15.2, CYCSP45, RP11-1H15.1, RP11-378G13.2, PRDX3P1, NPM1P29, HSPA8P8, GAPDHP69, TPM4P1, EEF1A1P14, HMGB1P8, RPS7P7, RPL23AP58, AC019181.3, RP11-294O2.1, EIF3FP3, ZNF157,
RPL23AP32, TPT1P9, CCDC27, NPM1P26, AKR1D1, EEF1GP5, RPL7P7, ZNF90P3, RPL7P23, EEF1A1P19, PSMC1P2, HSPA8P9, RP11-767N6.2, RPL23AP64, GAPDHP46, FFAR1, HSPA8P5, LA16C-3G11.7, ATP5PDP4, CTB-52I2.4, PMCHL1, EEF1A1P25, RP11-275F13.3, NBPF7P, ECT2L,
RP11-480I12.9, RP4-814D15.2, RPS14P8, PRLHR, RGPD3, AC009245.3, SPATA31C1, CAP2P1, RP11-618N24.1, RPSAP18, C16orf95, GAPDHP60, NDE1P2, EEF1A1P32, SERBP1P6, RP1-145M24.1, CTD-2561J22.2, AL023875.1, ADGRE4P, RP11-146N23.1, HNRNPA1L2, GAPDHP40, RPL13AP3, AF111168.1, ADAM3A,
NPIPB6, FBXO4, HSP90AB2P, ACTG1P10, HSP90AA6P, EIF4BP7, ZNF257, UGT2B15, RPS11P5, RP11-345J13.1, RP11-299L17.1, TMEM78, TMSB4Y, MYL10, AC017081.1, AC017081.3, TRIM68, AC111200.2, RPL5P9, RP11-570L14.1, RPL13AP6, EEF1A1P8, ACTG1P4, ANKRD19P, RPL21P135,
PHKA1P1, RPSAP36, SDHAP3, SMG1P6, CIBAR1P2, RP11-343H5.4, RP11-29H23.5, MYH13, FTH1P20, GPR26, KCNAB3, RP11-52B19.10, AC010240.2, HMGB1P39, DIRAS2, RPS4XP16, RPL10P15, HNRNPA1P70, EIF4BP6, CASP16P, PRR19, RP11-244E17.1, RINL, WASHC2EP, EEF1A1P4

Transcription factor: NAIF1 (nuclear apoptosis inducing factor 1)
